# L3MBTL1 (L3MBTL histone methyl-lysine binding protein 1)

Organism: Homo sapiens
Source: DoRothEA, low-confidence levels D and E
Confidence scale: A (highest, curated) to E (lowest, predicted from motifs or co-expression)

Confidence E, negative mode of regulation (1):
RUNX1

Confidence E, positive mode of regulation (686):
TUB, ZNF33B, MAPRE3, DRC4, IFT140, MOV10, SLC25A29, RBM4B, EHMT2, ZNF512B, PROX2, SUN1, MAP4K2, EPM2AIP1, WDR86, KATNIP, TRMT10B, PPP1R3E, WNK2, GGA1, ABCC10, MATCAP1, PCSK4, SPAG8, CEP126,
ITGA2B, ZNF700, ZNF518A, ZNF497, OBSCN, WDR59, NPRL2, SLC25A5, HPS4, ACBD6, ZNF333, MKS1, ZNF471, CYP2D6, GGA3, DTX3, MYCBPAP, KCTD7, KLHL3, ZNF83, TTC31, SCAI, D2HGDH, TRO, ADCY6,
SPIRE2, CATSPERH, ZBTB26, BRD9, OFD1, ITIH4, OGFOD2, BCAS4, SALL4, DCAF8, WSB2, NSMCE4A, RAB7A, VPS52, TPCN1, PABPN1, CCDC146, UQCC1, ZNF662, CFAP54, PATJ, BRAT1, SRRM2, CXXC1, PARP10,
DNAH1, GALT, TSPOAP1, GUCA1B, GIGYF1, ATP6V1E1, FCHSD1, CPSF7, CCDC24, CRAMP1, RBM19, PBX2, ASIC3, ATG16L2, ANKS6, RUSC1, STRC, TMEM8B, ZNF514, SRSF5, TUBGCP6, MINK1, FAM227A, SLC26A11, STIMATE-MUSTN1,
FBXO17, HECTD4, SGSM1, LPIN3, NISCH, MBD1, FAM193B, TBC1D3B, MAPK15, SYNGAP1, ZNF445, LRRC37B, UVSSA, NWD1, MYH7B, TRMU, POLL, LRCH4, RFNG, TTC12, STX1B, SLC28A2, SPIN3, TRIM73, ZNF665,
NINL, CCDC78, CCDC74B, TNK2, IFT122, HGSNAT, MYO15B, EIF2S2, PTPN23, CNNM3, LRP2BP, SH3GLB2, MUTYH, SPIN2A, NHLRC3, STX16, SRGAP3, USP40, ZNF793, CCDC183, ZNF337, TIMM23, ING5, GOLGA8B, ZNF273,
RNF44, HMGN1, TTC17, RABL2A, AGBL3, CENPT, CEP44, USP21, STRADA, SYMPK, TUT4, STAG3, KCTD13, NOXA1, WBP1, PRMT7, GATAD1, FAM86B1, AP1G2, CA5A, CPT1B, NPIPA1, TSC2, WDR6, ANKAR,
SLC71A3P, LRRC75B, CDK5RAP2, ACCS, INTS6L, SLC26A10P, ZRANB2, GEMIN8, SLC25A14, CFAP44, KIAA1328, ZNF84, MSH5, ACP6, COG1, SFI1, PHC1, SMIM10L2A, PIAS3, INPPL1, ZBTB37, DIDO1, CALCOCO1, FER1L5, RNF207,
ATXN3, TTC21A, P4HTM, MAPK8IP3, OBSL1, HYKK, ERVW-1, SSH3, METTL3, HYI, METTL17, ANAPC2, KHDC4, ODAD1, ARVCF, CUL7, DPH7, GABBR1, ING4, ECHDC2, GPRASP1, MORN1, CROCC, CEP95, GRIPAP1,
DNHD1, AP4M1, ALKBH6, CDK9, PRRT1, C20orf144, ZNF599, CCDC57, VAMP1, TRMT2A, LENG8, DMAP1, PHKA2, LRRC27, ANKRD36C, TRMT44, AGK, PHF21A, INO80E, ZNF519, ZNF512, CCDC28B, ZNF250, C2orf68, AAAS,
ACAP3, IQSEC2, SCNN1D, PIGG, KCNIP2, TRIM17, TEKTIP1, SNRNP200, ZNF783, SLC2A11, C20orf96, UNK, TSC1, ATP6V0A1, TTC3, INTS3, NFATC2IP, CUL9, RAD9A, MIB2, MROH1, EFHC1, CLK2, LMLN, MSANTD1,
ZSCAN18, PIGZ, SLC25A27, RCCD1, ZNF316, FHIP2B, WDPCP, GTPBP3, ZNF862, WASHC2C, PPFIA4, MAU2, SH2B1, ZNF726, GOLGA8A, NUMA1, ZNF133, KLC4, SAFB2, DIP2A, SLC16A8, ZNF334, ARHGAP33, SGK2, EGFL8,
JMJD7-PLA2G4B, TCHP, NUDT17, ZNF875, PHF8, LTO1, PLAG1, ZNF789, ANKMY1, ZNF780B, N4BP2L2, PTCH2, SPNS1, OSBPL2, ATAT1, RSRP1, HDAC10, OBSCN-AS1, ZBTB8B, CCDC191, ZMIZ2, OSBPL7, ZNF302, APBB3, DZANK1,
KIAA0319L, ZNF76, FBXL2, PABIR3, ANKRD36, STK36, CDAN1, WDR90, ZNF827, PARP6, CEP43, RIC3, PAN2, EP400, KMT5C, DCAF5, CCDC180, PNISR, SGSM2, POM121, TTLL3, IQCC, GOLGA6L4, TMEM94, MTA1,
ANKZF1, CTTN, POLM, WDR73, MTERF2, FSIP2, TRIM45, NICN1, MAN2C1, SMPD4, TMEM63A, SIRT3, AKAP9, HAUS5, POLG2, VSIG8, FAHD2A, GSAP, ZNF717, SAXO4, ZNF141, CCHCR1, RABL2B, C8orf44, LUC7L2,
FLYWCH1, KIAA2012, DVL2, NFRKB, LRSAM1, ANKK1, USP20, MXD3, USP49, ZNF496, STKLD1, C2orf92, RXRB, INO80B, BRF1, TMEM120B, MTERF4, TRIM41, MED12, NPEPL1, MAST1, TMEM116, CELSR3, WDR97, ZNF605,
DMTF1, CFAP91, HNRNPH1, ZNF517, CAPRIN2, SUPT7L, TTC23L, PCED1A, SRRM1, SZT2, ZNF707, PRSS50, POMT1, LRRC37A3, CC2D1A, TTC32, ZNF846, ABCA7, CFAP70, EPCIP, KATNAL2, NRBP2, OGT, EME2, OSGEP,
TUBG2, FRS3, C1orf35, ANKRD10, CCNL2, SETDB1, DPH1, RIMKLB, SETD4, AGBL2, ZNF345, SYT2, GSTM2, SPG7, SEC61A2, CAPN3, ZNF516, ZNF587, DOP1A, ENDOV, PABPC1L, PDE6C, ARL10, STARD9, CUBN,
DDX17, CSAD, AGER, INPP5E, GGT7, KIFC2, INTS11, ZC3H11D, FZR1, RHOT2, ZNF606, KCNC4, PRR12, ZNF444, PRRT2, ZNF785, POU6F1, NAA40, HCN3, ZSCAN30, IRF3, MLLT6, CCDC159, FAM228B, CAPS2,
LUC7L3, FAM219B, HOOK2, PIDD1, PPP1R26, WBP2NL, PTOV1, MZF1, RTEL1-TNFRSF6B, TRIM52, DCST1, MSS51, NKTR, THOC1, RBM5, CEP131, AHSA2P, CRIPAK, ACBD4, RALGPS1, ANKS3, ZNF540, PHF1, ARGLU1, ENO2,
EXOC7, ARL17A, ASB3, MAN1B1, CCDC30, CTC1, POMP, HDAC6, SPEF2, NOL12, OGG1, DOC2A, CCDC198, CDK5RAP3, NELFCD, CHKB, MED24, H4C16, TNRC6A, ZMYM3, COLQ, KIZ, IFT20, ZNF169, ZFP14,
ACSF3, CATSPERG, BCLAF3, RUSF1, DCST2, SIN3B, PNN, FANCC, MRI1, DCAKD, CCDC93, NEIL1, FCSK, FBXO44, PLXNA3, MYO15A, AMT, HYPK, CNTROB, PLXNB1, C12orf76, EXD3, SLC27A1, PRPF40B, AKAP8L,
PLA2G6, MYC, TJAP1, CMTR1, GOLGA6L9, NEURL4, TMEM161B, BBS1, GOLGA8R, E4F1, MNMIP1, DRC3, AZIN2, UCKL1, PI4KB, TIGAR, ZNF528, ZNF667, CATSPER2, TSLIG3C, ZNF784, HEMK1, R3HDM2, ZNF546, PLEKHG5,
FAM47E, IFT172, CNTRL, RASA4B, IL11RA, ANKRD6, WDR27, ACBD7, SUGP2, RNPC3, ZMAT1, CHKB-CPT1B, LMBR1L, SNHG28, CYCS, PDZD7, VAMP2, TTC14, C21orf58, ZNF251, KAT2A, STRAP, COPS7B, NTN5, TRRAP,
STAT2, ADAMTS13, RGL4, LAS1L, SARM1, TRIM66, ANKRD23, CARINH, MST1, RECQL5, COG7, BPHL, TIMM17A, ANKRD52, SNAPC4, CEP250, AJM1, PJVK, TCTN2, ATF6B, CHTF18, ARMCX4, PPP2R3B, SPPL2B, CARF,
SGSM3, PRSS53, VANGL2, SLC35H1, AKT2, TSNARE1, LIG1, FBF1, SEMA4G, MRNIP, NBPF9, SEC31B, C15orf40, ERCC3, ZFP28, ZC3H12B, POFUT2, CNOT3, CDK20, LRIG2, PRSS45P, MAPKBP1, UNKL, ABCD4, CAP1,
LDB1, MBOAT1, CEP164, COX6B2, RPAIN, DHRS1, SNRNP70, MRPL38, PEX1, HAP1, ABCA2, IFT27, UBN2, ZNF418, SMARCC2, ATXN2L, CCDC14, NAGK, SYNGR1, MYEF2, MMS19, MROH7, C20orf204, PRR36, TMEM234,
CBFA2T2, PPT2-EGFL8, NRDE2, CAPS, POGZ, DDX39B, GSDMB, PPOX, FHIT, NBPF11, UBAP1L
